Gene class: Elevated expression in pituitary gland (tissue)
Species: Homo sapiens
Database: Human Protein Atlas

Genes (289):
- GJB7: (group enriched, 5.0 nTPM)
- SCGN: (tissue enhanced, 35.4 nTPM)
- PNMA3: (group enriched, 14.1 nTPM)
- RAX: (group enriched, 6.8 nTPM)
- VWA3A: (tissue enhanced, 16.2 nTPM)
- COL11A2: (group enriched, 21.9 nTPM)
- PRSS50: (group enriched, 18.2 nTPM)
- PAK3: (tissue enhanced, 12.7 nTPM)
- NPAS4: (group enriched, 20.0 nTPM)
- CBARP: (group enriched, 19.8 nTPM)
- RIIAD1: (tissue enhanced, 13.0 nTPM)
- ARHGAP36: (group enriched, 166.5 nTPM)
- FBXO2: (tissue enhanced, 136.0 nTPM)
- COL9A2: (group enriched, 106.4 nTPM)
- CHRNE: (group enriched, 27.7 nTPM)
- VMO1: (tissue enhanced, 29.2 nTPM)
- NTN5 (netrin 5): (tissue enhanced, 4.8 nTPM)
- GJD2: (tissue enhanced, 7.3 nTPM)
- CGB3: (tissue enhanced, 2.5 nTPM)
- DMRTC1B: (tissue enhanced, 16.0 nTPM)
- SLCO1C1: (group enriched, 7.7 nTPM)
- AMPH (amphiphysin): (group enriched, 20.1 nTPM)
- RNF224: (tissue enhanced, 5.0 nTPM)
- NNAT: (group enriched, 1528.9 nTPM)
- C17orf107: (tissue enhanced, 24.2 nTPM)
- BRSK1: (group enriched, 49.5 nTPM)
- BEGAIN: (group enriched, 18.8 nTPM)
- DMRTA2: (tissue enhanced, 1.9 nTPM)
- HES6: (tissue enhanced, 61.7 nTPM)
- NAALAD2 (N-acetylated alpha-linked acidic dipeptidase 2): (tissue enhanced, 18.8 nTPM)
- NIM1K: (group enriched, 6.3 nTPM)
- SYT5 (synaptotagmin 5): (group enriched, 55.4 nTPM)
- MC1R: (tissue enhanced, 31.2 nTPM)
- MAGEL2: (group enriched, 8.3 nTPM)
- NPIPA7 (nuclear pore complex interacting protein family member A7): (tissue enhanced, 75.9 nTPM)
- DLK1: (group enriched, 731.7 nTPM)
- PTPRN: (group enriched, 178.0 nTPM)
- ENSG00000285947: (tissue enriched, 2.3 nTPM)
- RIPPLY2 (ripply transcriptional repressor 2): (group enriched, 10.6 nTPM)
- GH1: (tissue enriched, 56119.9 nTPM)
- SORCS3: (tissue enhanced, 2.3 nTPM)
- RXRG: (tissue enhanced, 29.6 nTPM)
- CELSR3: (tissue enhanced, 6.8 nTPM)
- OTOS: (group enriched, 105.7 nTPM)
- PODXL2 (podocalyxin like 2): (tissue enhanced, 56.0 nTPM)
- EDN3 (endothelin 3): (tissue enhanced, 45.8 nTPM)
- GPR68: (tissue enhanced, 11.7 nTPM)
- CAMK2N2: (tissue enhanced, 36.1 nTPM)
- GPRIN1: (tissue enhanced, 7.6 nTPM)
- KRT40: (group enriched, 2.4 nTPM)
- LHB: (tissue enriched, 4053.3 nTPM)
- PNMA8C: (tissue enhanced, 8.1 nTPM)
- ZFR2: (group enriched, 27.4 nTPM)
- SEZ6L2: (tissue enhanced, 88.0 nTPM)
- CDK5R2: (group enriched, 33.2 nTPM)
- SCN8A: (group enriched, 6.3 nTPM)
- PCSK1: (tissue enhanced, 11.4 nTPM)
- FNDC9: (group enriched, 11.2 nTPM)
- LRRC24: (tissue enhanced, 12.5 nTPM)
- COL2A1: (group enriched, 8.8 nTPM)
- TRBV20OR9-2: (tissue enhanced, 2.7 nTPM)
- PROP1: (tissue enriched, 1.1 nTPM)
- NYAP1: (tissue enhanced, 20.9 nTPM)
- SAMD11: (tissue enhanced, 34.8 nTPM)
- KCNJ6: (tissue enhanced, 1.7 nTPM)
- GPR19: (tissue enhanced, 7.4 nTPM)
- VWA5B1: (tissue enhanced, 11.1 nTPM)
- VGF: (group enriched, 91.1 nTPM)
- SMIM48: (group enriched, 495.3 nTPM)
- INA: (group enriched, 38.6 nTPM)
- TCEAL2: (tissue enhanced, 179.4 nTPM)
- BEX1 (brain expressed X-linked 1): (tissue enhanced, 418.3 nTPM)
- NEUROD4: (group enriched, 7.7 nTPM)
- CFC1B: (tissue enhanced, 1.2 nTPM)
- KIAA0319 (KIAA0319): (group enriched, 3.9 nTPM)
- XKR7: (group enriched, 4.1 nTPM)
- HFM1: (tissue enhanced, 8.7 nTPM)
- SLC17A6 (solute carrier family 17 member 6): (tissue enhanced, 3.5 nTPM)
- FEV: (tissue enhanced, 3.3 nTPM)
- TMEM179: (group enriched, 71.1 nTPM)
- MAPK8IP1: (group enriched, 113.0 nTPM)
- RASD1: (tissue enhanced, 351.7 nTPM)
- RUNDC3A: (group enriched, 94.7 nTPM)
- FEZF1: (tissue enhanced, 3.0 nTPM)
- PDZD7: (group enriched, 7.1 nTPM)
- JAKMIP2: (tissue enhanced, 7.8 nTPM)
- FSHB: (tissue enriched, 198.9 nTPM)
- SCG5: (tissue enhanced, 386.3 nTPM)
- PCDHA2: (tissue enhanced, 1.4 nTPM)
- CRMP1: (tissue enhanced, 63.6 nTPM)
- CDRT4: (tissue enhanced, 30.8 nTPM)
- PRRT3: (group enriched, 10.4 nTPM)
- PRSS36: (tissue enhanced, 2.4 nTPM)
- NAT16: (group enriched, 3.5 nTPM)
- ECEL1: (group enriched, 28.1 nTPM)
- POMC: (tissue enriched, 30726.6 nTPM)
- KSR2: (tissue enhanced, 7.4 nTPM)
- PLD3: (tissue enhanced, 672.4 nTPM)
- GNG4: (tissue enhanced, 29.7 nTPM)
- RNFT2: (group enriched, 4.9 nTPM)
- GDAP1L1: (group enriched, 17.5 nTPM)
- TNFRSF25: (tissue enhanced, 26.7 nTPM)
- LHFPL4: (group enriched, 11.6 nTPM)
- UGT2A1: (tissue enhanced, 3.9 nTPM)
- IGSF1: (tissue enriched, 379.9 nTPM)
- RELL2 (RELT like 2): (tissue enhanced, 15.6 nTPM)
- SIX3: (tissue enhanced, 25.1 nTPM)
- NICOL1: (tissue enhanced, 72.7 nTPM)
- ABCC8: (group enriched, 23.3 nTPM)
- KCNH3: (group enriched, 19.7 nTPM)
- HLA-G: (group enriched, 13.7 nTPM)
- JAKMIP3 (Janus kinase and microtubule interacting protein 3): (tissue enhanced, 3.7 nTPM)
- GCK: (tissue enhanced, 19.5 nTPM)
- CGB5: (group enriched, 6.6 nTPM)
- PRL: (tissue enriched, 58560.7 nTPM)
- GPR61: (tissue enhanced, 1.9 nTPM)
- C2orf66: (tissue enhanced, 7.3 nTPM)
- ELMOD1 (ELMO domain containing 1): (group enriched, 20.0 nTPM)
- FBXO16: (tissue enhanced, 16.7 nTPM)
- STX1A: (group enriched, 94.1 nTPM)
- UNC79: (group enriched, 11.1 nTPM)
- FAM86B1: (tissue enhanced, 6.9 nTPM)
- RGS11: (group enriched, 52.6 nTPM)
- NACAD: (group enriched, 22.9 nTPM)
- PPFIA3 (PPFI scaffold protein A3): (tissue enhanced, 44.3 nTPM)
- IRS4: (group enriched, 23.6 nTPM)
- POU1F1 (POU class 1 homeobox 1): (tissue enriched, 55.4 nTPM)
- DGKK: (group enriched, 5.7 nTPM)
- TMEM271: (tissue enhanced, 6.0 nTPM)
- KCNH8: (group enriched, 10.5 nTPM)
- CT45A6: (group enriched, 1.3 nTPM)
- CGB8: (group enriched, 4.6 nTPM)
- TBXT: (group enriched, 1.2 nTPM)
- CACNA1B: (tissue enhanced, 6.5 nTPM)
- ACTL6B: (group enriched, 14.6 nTPM)
- ATG9B (autophagy related 9B): (tissue enhanced, 5.9 nTPM)
- KCNH2: (tissue enhanced, 41.5 nTPM)
- VWA7: (tissue enhanced, 20.0 nTPM)
- CHST8: (group enriched, 61.4 nTPM)
- AMH: (group enriched, 3.8 nTPM)
- CCR10: (tissue enhanced, 19.6 nTPM)
- UNC13A: (group enriched, 30.1 nTPM)
- CARMIL3: (tissue enhanced, 7.7 nTPM)
- CCNP: (group enriched, 1.5 nTPM)
- CCL26: (group enriched, 18.2 nTPM)
- TSPEAR: (tissue enhanced, 2.3 nTPM)
- CHGB (chromogranin B): (tissue enhanced, 1393.2 nTPM)
- LRP2BP: (tissue enhanced, 16.4 nTPM)
- CDH18: (tissue enhanced, 3.9 nTPM)
- MYT1L: (tissue enhanced, 10.5 nTPM)
- ENSG00000206549: (tissue enhanced, 4.1 nTPM)
- KNDC1: (tissue enhanced, 23.9 nTPM)
- CRHR1: (group enriched, 18.5 nTPM)
- SMIM18: (group enriched, 5.0 nTPM)
- SLC6A17: (group enriched, 23.8 nTPM)
- NPTX2: (tissue enriched, 200.0 nTPM)
- TBX19: (tissue enriched, 48.1 nTPM)
- MYO15A: (tissue enriched, 40.5 nTPM)
- CHRNB2: (group enriched, 3.4 nTPM)
- DLEC1: (tissue enhanced, 9.2 nTPM)
- BSCL2: (tissue enhanced, 219.0 nTPM)
- MAGED4B (MAGE family member D4B): (tissue enhanced, 17.5 nTPM)
- BICDL1: (tissue enhanced, 63.8 nTPM)
- GALR1: (tissue enhanced, 1.3 nTPM)
- HRK: (group enriched, 2.6 nTPM)
- GAL: (tissue enriched, 957.4 nTPM)
- MAP6: (tissue enhanced, 73.9 nTPM)
- C14orf39: (tissue enhanced, 4.5 nTPM)
- CHD5: (group enriched, 53.4 nTPM)
- KCNH6: (tissue enhanced, 5.3 nTPM)
- GHSR (growth hormone secretagogue receptor): (tissue enriched, 3.5 nTPM)
- SCG3: (tissue enhanced, 37.2 nTPM)
- DISP3: (group enriched, 3.5 nTPM)
- AVPR1B: (tissue enriched, 13.8 nTPM)
- SSC4D (scavenger receptor cysteine rich family member with 4 domains): (tissue enhanced, 2.4 nTPM)
- CNGA3: (tissue enhanced, 10.0 nTPM)
- LHX3: (tissue enriched, 49.1 nTPM)
- TSHB: (tissue enriched, 1603.2 nTPM)
- IBSP: (tissue enhanced, 1.9 nTPM)
- RADX: (tissue enhanced, 19.2 nTPM)
- BEX2: (tissue enhanced, 199.0 nTPM)
- ATCAY: (tissue enhanced, 24.7 nTPM)
- C1QTNF8: (tissue enhanced, 1.6 nTPM)
- TMEM61 (transmembrane protein 61): (tissue enhanced, 38.2 nTPM)
- ALK (ALK receptor tyrosine kinase): (tissue enhanced, 2.4 nTPM)
- ZBTB9 (zinc finger and BTB domain containing 9): (tissue enhanced, 15.2 nTPM)
- FAM163A: (tissue enhanced, 29.7 nTPM)
- BPIFB4: (tissue enriched, 7.5 nTPM)
- DSCAM: (group enriched, 3.9 nTPM)
- CPNE7: (tissue enhanced, 13.3 nTPM)
- GRIK3: (tissue enhanced, 8.6 nTPM)
- BAIAP3: (group enriched, 360.8 nTPM)
- CPT1C: (tissue enhanced, 26.9 nTPM)
- TRPC3 (transient receptor potential cation channel subfamily C member 3): (tissue enhanced, 7.0 nTPM)
- TCEAL5 (transcription elongation factor A like 5): (tissue enhanced, 67.3 nTPM)
- CRYBA2: (tissue enhanced, 13.6 nTPM)
- RIMBP2: (tissue enhanced, 27.5 nTPM)
- ZSCAN1: (tissue enhanced, 15.5 nTPM)
- CCDC187: (tissue enhanced, 6.7 nTPM)
- INSM1: (tissue enhanced, 27.3 nTPM)
- SLC7A14: (group enriched, 6.7 nTPM)
- NSG1: (tissue enhanced, 133.3 nTPM)
- NOL4: (tissue enhanced, 6.3 nTPM)
- UCHL1: (group enriched, 337.4 nTPM)
- SLC4A8: (group enriched, 16.9 nTPM)
- ANKK1: (tissue enhanced, 2.9 nTPM)
- MSMP: (tissue enhanced, 1.3 nTPM)
- ZNF667: (tissue enhanced, 21.6 nTPM)
- FBLL1: (group enriched, 17.2 nTPM)
- SLC10A4: (tissue enhanced, 5.0 nTPM)
- CFC1: (tissue enhanced, 35.5 nTPM)
- ABCA7: (tissue enhanced, 48.5 nTPM)
- ADGRB3: (group enriched, 21.3 nTPM)
- REC8: (tissue enhanced, 64.9 nTPM)
- LRRTM3: (tissue enhanced, 2.7 nTPM)
- NALF1: (tissue enhanced, 4.8 nTPM)
- MIA: (tissue enhanced, 73.8 nTPM)
- BPIFA1: (tissue enhanced, 12.3 nTPM)
- TCEAL6: (group enriched, 67.7 nTPM)
- TTBK1: (group enriched, 7.2 nTPM)
- ENSG00000267335: (tissue enriched, 15.5 nTPM)
- LAIR2: (tissue enhanced, 2.6 nTPM)
- GPR50: (tissue enriched, 15.6 nTPM)
- MARCHF4: (group enriched, 5.3 nTPM)
- CLDN9 (claudin 9): (tissue enhanced, 28.6 nTPM)
- PCSK1N: (group enriched, 1213.3 nTPM)
- UCN3: (group enriched, 2.6 nTPM)
- SIX6: (tissue enriched, 29.0 nTPM)
- MYO16 (myosin XVI): (tissue enhanced, 2.4 nTPM)
- SLIT1: (group enriched, 12.6 nTPM)
- GNRHR: (tissue enriched, 11.9 nTPM)
- CGA: (tissue enriched, 6387.3 nTPM)
- BEX5 (brain expressed X-linked 5): (tissue enhanced, 82.8 nTPM)
- TAC4: (tissue enhanced, 5.1 nTPM)
- ASIC4: (group enriched, 7.4 nTPM)
- GHRHR: (tissue enriched, 197.2 nTPM)
- GH2: (group enriched, 94.7 nTPM)
- OTOG: (tissue enhanced, 1.2 nTPM)
- CFAP47: (tissue enhanced, 1.7 nTPM)
- CDKN2A: (tissue enhanced, 35.7 nTPM)
- SPIRE2: (tissue enhanced, 21.0 nTPM)
- FAM171A2: (tissue enhanced, 7.7 nTPM)
- TGFBR3L: (tissue enriched, 33.1 nTPM)
- TMEM130 (transmembrane protein 130): (tissue enhanced, 94.8 nTPM)
- AP3B2: (group enriched, 29.9 nTPM)
- NRSN1 (neurensin 1): (group enriched, 22.0 nTPM)
- ASCL1: (tissue enhanced, 28.2 nTPM)
- LMTK3: (tissue enhanced, 17.5 nTPM)
- ST8SIA3: (tissue enhanced, 9.0 nTPM)
- GPR173: (tissue enhanced, 16.6 nTPM)
- CELF3 (CUGBP Elav-like family member 3): (group enriched, 104.6 nTPM)
- ISL2: (tissue enhanced, 2.6 nTPM)
- KRTAP5-1 (keratin associated protein 5-1): (tissue enhanced, 4.4 nTPM)
- C2CD4A: (tissue enhanced, 12.7 nTPM)
- FFAR4: (group enriched, 10.4 nTPM)
- PHACTR3: (group enriched, 26.0 nTPM)
- RHPN1: (tissue enhanced, 18.9 nTPM)
- DMRTC1: (group enriched, 12.1 nTPM)
- CTXN2: (tissue enhanced, 1.2 nTPM)
- SVOP: (group enriched, 7.2 nTPM)
- C21orf58: (tissue enhanced, 20.6 nTPM)
- COL22A1: (tissue enriched, 40.4 nTPM)
- RAB3B: (tissue enhanced, 10.0 nTPM)
- UNC80: (group enriched, 12.8 nTPM)
- SSTR5: (tissue enhanced, 2.1 nTPM)
- SLC22A17 (solute carrier family 22 member 17): (group enriched, 178.3 nTPM)
- CERCAM: (group enriched, 115.4 nTPM)
- ARC: (tissue enhanced, 67.6 nTPM)
- DIRAS3: (group enriched, 65.9 nTPM)
- DRD2: (group enriched, 56.6 nTPM)
- LRRC56: (tissue enhanced, 11.8 nTPM)
- KISS1R: (group enriched, 1.0 nTPM)
- CELF4: (tissue enhanced, 26.9 nTPM)
- PHF21B: (tissue enhanced, 18.0 nTPM)
- JPH4: (tissue enhanced, 54.0 nTPM)
- TMEM63C: (group enriched, 39.9 nTPM)
- CALY: (group enriched, 155.6 nTPM)
- PRR36: (group enriched, 27.8 nTPM)
- LRRC10B: (tissue enhanced, 31.9 nTPM)
- SCN3B: (tissue enhanced, 26.6 nTPM)
- ATP8A2: (group enriched, 13.6 nTPM)
- PCP4L1: (tissue enhanced, 86.5 nTPM)
- SPTBN4: (group enriched, 7.4 nTPM)
- PRLHR: (tissue enhanced, 6.3 nTPM)
- RPH3AL: (tissue enhanced, 42.4 nTPM)
- LYPD1: (group enriched, 14.0 nTPM)
- ECE2: (tissue enhanced, 19.1 nTPM)
- TMIE: (tissue enhanced, 10.1 nTPM)
- SCG2: (group enriched, 267.0 nTPM)
